Trophoblast cell:Placenta
Homo sapiens, Enrichr library CellMarker Augmented 2021

Set type: marker genes of a cell type
Resource: http://biocc.hrbmu.edu.cn/CellMarker/

Genes (97):
ADAMTS12, AFAP1L1, AHNAK2, ANXA1, ANXA2, ANXA5, AOX1, ARHGAP23, ARSJ, AXL, BCAR3, BMP1, BNC1, CALU, CAV1, CAV2, CCDC80, CD59, CHST3, CLMP, COL12A1, COL1A1, COL4A1, COL4A2, COL5A1,
COL5A2, CRIM1, EFEMP1, EHD2, EMP1, EPHA2, EVA1A, EXT1, FAM114A1, FAP, FBN1, FERMT2, FGF2, FKBP9, FLNC, FN1, FOXC2, FRMD6, FSTL1, FSTL3, GNG12, GPX8, HRH1, HSPG2, HTRA1,
IGFBP6, ITGA3, ITGB1, ITGBL1, KRT7, LAMB1, LMNA, LOX, LOXL2, LTBP2, LVRN, MEDAG, MMP14, MMP2, MRC2, MYOF, NNMT, OSMR, PAPPA, PDLIM4, PLAT, PLAU, PXDC1, RAB34, RAI14,
RCN1, RND3, S100A16, S100A3, SERPINE1, SERPINH1, SNAI2, SRPX, SRPX2, SYDE1, SYNC, TFPI2, TGFB1I1, TM4SF1, TNC, TPBG, TPM2, TUBB6, TWIST2, VEGFC, VIM, WWTR1
